Classical monocyte, Blood
Homo sapiens, CellMarker 2.0

Cell Ontology: CL:0000860
Papers: Surface APRIL Is Elevated on Myeloid Cells and Is Associated with Disease Activity in Patients with Rheumatoid Arthritis. The Journal of rheumatology 2015 (PMID 25729037) | Human Monocyte Heterogeneity as Revealed by High-Dimensional Mass Cytometry. Arteriosclerosis, thrombosis, and vascular biology 2019 (PMID 30580568) | Sex Differences in Older Adults' Immune Responses to Seasonal Influenza Vaccination. Frontiers in immunology 2019 (PMID 30873150) | Expansion and activation of distinct central memory T lymphocyte subsets in complex regional pain syndrome. Journal of neuroinflammation 2019 (PMID 30885223) | Candidate Markers for Stratification and Classification in Rheumatoid Arthritis. Frontiers in immunology 2019 (PMID 31338093) | GMM-Demux: sample demultiplexing, multiplet detection, experiment planning, and novel cell-type verification in single cell sequencing. Genome biology 2020 (PMID 32731885) | No detectable alloreactive transcriptional responses under standard sample preparation conditions during donor-multiplexed single-cell RNA sequencing of peripheral blood mononuclear cells. BMC biology 2021 (PMID 33472616) | Activated Platelets Convert CD14+CD16- Into CD14+CD16+ Monocytes With Enhanced FcγR-Mediated Phagocytosis and Skewed M2 Polarization. Frontiers in immunology 2021 (PMID 33488616)
Tissue: Blood
Condition: normal

Marker genes (7):
- CD14 (CD14 molecule): experiment (PMID 25729037, 30580568, 30873150, 30885223, 31338093, 32731885, 33472616, 33488616, 33584717, 35185925)
- CD9 (CD9 molecule): experiment (PMID 30580568)
- CD93 (CD93 molecule): experiment (PMID 30580568)
- FCGR3A (Fc gamma receptor IIIa): reported as CD16; experiment (PMID 25729037, 30580568, 35371111)
- HLA-DR: experiment (PMID 30580568, 30873150)
- ITGAL (integrin subunit alpha L): experiment (PMID 30580568)
- ITGB3 (integrin subunit beta 3): reported as CD61; experiment (PMID 30580568)
